Set: b2m
Species: Homo sapiens
Database: Harmonizome dataset GeneRIF Biological Term Annotations
Description: beta-2-microglobulin. This gene encodes a serum protein found in association with the major histocompatibility complex (MHC) class I heavy chain on the surface of nearly all nucleated cells. The protein has a predominantly beta-pleated sheet structure that can form amyloid fibrils in some pathological conditions. The encoded antimicrobial protein displays antibacterial activity in amniotic fluid. A mutation in this gene has been shown to result in hypercatabolic hypoproteinemia.[provided by RefSeq, Aug 2014] (NCBI Entrez Gene Database, 567)
Set type: biological term
Association: gene-biological term associations from literature-supported statements describing functions of genes
Measurement: association by literature curation

Genes (4):
- B2M (beta-2-microglobulin)
- CST3 (cystatin C)
- TGFB1 (transforming growth factor beta 1)
- TNF (tumor necrosis factor)
